Gene set: BIOCARTA_CTCF_PATHWAY
Species: Mus musculus
Database: MSigDB 2026.2.Mm, BioCarta pathways
Description: CTCF: First Multivalent Nuclear Factor. CTCF is central to signaling pathways in immature B cells elicited by cross-linking the Ig BCR and stimulation with TGF. Both stimuli result in induction of cell cycle arrest and apoptosis. BCR ligation stimulates a transient induction of MYC that leads to high level CTCF expression and feedback suppression of MYC transcription. BCR ligation also activates PTEN opposing PI3K activation of MYC. Pharmacologic inactivation of PI3K or mTOR/FRAP results in suppression of S6K resulting in activation of CTCF and suppression of MYC. CTCF activation induces transcriptional activation of p19ARF, with its downstream consequences, and of p27. Growth arrest is occasioned by co-expression of p21 and p27 and inhibition of MYC. CTCF, is bona fide multivalent DNA-sequence binder which specificity is mediated by different sets of zinc fingers (ZFs). For three different DNA target sites, particular groups of ZFs which cannot be deleted from the 11 ZF domain without loosing binding to a given site, are shown by a rainbow in the box on the left.

Members (24):
- Cd79a (CD79A antigen (immunoglobulin-associated alpha))
- Cd79b (CD79B antigen)
- Cdkn1b (cyclin dependent kinase inhibitor 1B)
- Cdkn2a (cyclin dependent kinase inhibitor 2A)
- Ctcf (CCCTC-binding factor)
- Mdm2 (MDM2 proto-oncogene)
- Mtor (mechanistic target of rapamycin kinase)
- Myc (Myc proto-oncogene, bHLH transcription factor)
- Pik3ca (phosphatidylinositol-4,5-bisphosphate 3-kinase catalytic subunit alpha)
- Pik3cg (phosphatidylinositol-4,5-bisphosphate 3-kinase catalytic subunit gamma)
- Pik3r1 (phosphoinositide-3-kinase regulatory subunit 1)
- Ppp2ca (protein phosphatase 2 (formerly 2A), catalytic subunit, alpha isoform)
- Pten (phosphatase and tensin homolog)
- Rps6kb1 (ribosomal protein S6 kinase B1)
- Smad1 (SMAD family member 1)
- Smad4 (SMAD family member 4)
- Smad5 (SMAD family member 5)
- Tgfb1 (transforming growth factor, beta 1)
- Tgfb2 (transforming growth factor, beta 2)
- Tgfb3 (transforming growth factor, beta 3)
- Tgfbr1 (transforming growth factor, beta receptor I)
- Tgfbr2 (transforming growth factor, beta receptor II)
- Tgfbr3 (transforming growth factor, beta receptor III)
- Trp53 (transformation related protein 53)
